Transcription factor: ZNF468 (zinc finger protein 468)
Species: Homo sapiens
Database: ChEA3 tissue library, brain
Content: genes co-expressed with the factor in samples of this tissue

Co-expressed genes (300):
FMO7P, OR5BJ1P, GPR148, RPS26P43, MTND2P26, VN1R65P, TMCO6, OR4A44P, RP11-434C1.4, VN1R4, NOP16, KNOP1P5, BNIP3P18, CYTIP, SAPCD2P3, OR4F28P, RP11-526I8.2, PTGER4, RP11-484D2.3, RPL31P47, MECOM, RP5-967N21.7, AC073143.1, BCRP8, OR10B1P,
PPP1R2C, COG7, TCF12, CENPI, FOSL1P1, MTCO1P15, RRM1, LAMB4, RP11-742D12.1, ACTR3BP6, TUBB4BP5, RP11-433C9.3, DPAGT1, CES1P2, CENPIP1, RP11-268P4.2, SPATA31D5P, RP11-461G12.2, NPC1L1, NAT8B, NMNAT1P2, PRB2, RP11-255M6.1, RP11-124L9.1, ZNF214,
NPEPPS, VTI1BP4, AC073063.10, RP3-366N23.4, RP11-382N13.4, TMEM267, RP11-492C2.1, MTHFD2, PGBD3, ZNF568, PRPS1L1, RP11-51F16.9, TRPM8, CBX5, HSF2, CAPZA3, RNF113B, AGPS-DT, CACNA2D4, HAUS6, NOS2P2, ERCC8, NPM1P10, KLRC1, SOX4,
RP11-158M2.6, MMP20, ZNF542P, RP11-698E18.1, IL4, OR7E1P, EMSY, RDH16, ADAM3A, CFB, CTD-2583A14.11, CNOT9, RP11-369K16.1, C3orf70, RP11-235E17.5, ASNSP6, RP11-622O11.5, PUF60, CLEC3A, BZW1, FGF20, NKAIN3, DDX5, HSD17B7P1, LSM12,
AC093166.4, RIBC2, RBPJ, RP11-528M18.3, TGIF1, LYL1, RP4-635A23.4, FMO10P, PTTG1, HYAL4, KPLCE, RND3, HTR3B, RP11-158I3.1, CDH17, RPS3AP24, CH17-260O16.1, SARNP, ZNF223, KRT6B, CTD-3030D20.1, DCLRE1C, NAT8, HAT1, RP1-76C18.1,
HOXC12, RNF148, CDC23, COMMD10, RHOH, HSPE1P7, PCMTD2, CASP14, PARP15, RP11-365D9.1, ANKRD10, SLC35F1, PAICS, AP000866.1, RP11-234B24.6, MEP1A, REDIC1, PRKY, ZNF644, SNRPGP10, PRSS29P, PLEKHH2, FANCL, LDAF1, RP11-62J1.3,
IQCF3, CTD-2583A14.10, ZNF496, CLDN19, DUX4L51, SPATA6, RPS26P30, CH17-39B16.2, OPN1SW, PTCD3, MCM3, RPL18P10, GXYLT2, BSND, NBPF14, CCDC141, RP11-739N20.3, GUSBP3, CATSPERB, GTF2B, EPPIN, GFI1B, CFAP107, EYA3, KCNE1,
LCLAT1, ZNF813, RP1-217P22.2, SRPRB, NCKAP1L, WFDC12, NFU1P2, BNIP3P20, CYP4F3, POU5F2, GNL3, HTN1, GTF2IP7, ZNF286A, VPS35, CCL28, TVP23CP2, MTPAP, KIF27, TMEM33, XRRA1, SRSF6, DAPP1, LDHAL6CP, TMEM236,
C7orf33, RP11-500M8.7, ZNF235, SAR1A, HCAR1, C6orf62, SPMIP11, LINC02898, RBM4B, CTC-535M15.1, TRMT11, SRGAP2B, NOX3, UMOD, RP11-572P18.1, AC004019.10, NHSL1, PRSS27, CTCFL, GPN1, CCDC66, CCDC18, CCNB1IP1P1, RP3-435K13.1, DUS2,
AKR1B15, ETNK1, SRSF3, ZGRF1, ILK, STAG3L1, TBC1D3P2, CCNT1, HMGN1P15, SOX6, PATL2, TIMELESS, ERICH4, NXNL2, TMEM184A, PTPN7, RP11-709A23.2, ERN1, ZNF627, CAT, AREL1, ADNP, PMPCB, POTEM, RP11-476C8.2,
APELA, B3GALT1, PPP5D1P, RP11-19N8.2, RP1-49C23.1, SLC23A1, HTRA4, NBPF5P, CYP2B7P, DNM1P34, THOC2, IARS2P1, ESF1, RP11-673C5.1, ITGB3BP, BMPR1A, MAPK1IP1L, NUP107, RP3-422G23.3, CTC-421K24.1, CRK, CYP4F60P, RP11-611O2.3, TMEM105, SPACA7,
DUX4L28, AGRP, CSNK1A1, RP11-293I14.2, VENTXP4, RP11-69L16.5, DELEC1, IYD, PRIM1, RP11-294O2.1, PDZD9, FAUP2, ZNF451, RP11-290I21.2, AC060834.2, PSMD11, FGD4, XCR1, SH2D3A, ABCA1, XRCC6P2, CHP1, CAPZA2, TMEM209, IFT43
